# Diarrhea 9

Organism: Rattus norvegicus
Source: Rat Genome Database disease ontology annotations
Evidence codes: ISO sequence orthology

A form of neonatal-onset chronic diarrhea characterized by an osmotic diarrhea that is not substrate specific.

Genes annotated directly (40):
- Abcb4 (ATP binding cassette subfamily B member 4): ISO from ClinVar PMID:25741868
- Abcg5 (ATP binding cassette subfamily G member 5): ISO from ClinVar PMID:25741868
- Acads (acyl-CoA dehydrogenase short chain): ISO from ClinVar PMID:14506246
- Aire (autoimmune regulator): ISO from ClinVar PMID:25741868
- Ano1 (anoctamin 1): ISO from ClinVar PMID:25741868
- Ap1s1 (adaptor related protein complex 1 subunit sigma 1): ISO from ClinVar PMID:19057675
- Arid2 (AT-rich interaction domain 2): ISO from ClinVar PMID:25741868
- Arx (aristaless related homeobox): ISO from ClinVar PMID:25741868
- Bptf (bromodomain PHD finger transcription factor): ISO from ClinVar PMID:28942966
- Cd3g (CD3 gamma subunit of T-cell receptor complex): ISO from ClinVar PMID:25741868
- Ctla4 (cytotoxic T-lymphocyte-associated protein 4): ISO from ClinVar PMID:25213377
- Dmd (dystrophin): ISO from ClinVar PMID:28492532
- Epcam (epithelial cell adhesion molecule): ISO from ClinVar PMID:23462293
- Gata2 (GATA binding protein 2): ISO from ClinVar PMID:25741868
- Gatad2b (GATA zinc finger domain containing 2B): ISO from ClinVar PMID:25741868
- Il2ra (interleukin 2 receptor subunit alpha): ISO from ClinVar PMID:23261300
- Lct (lactase): ISO from ClinVar PMID:25741868
- Ldlr (low density lipoprotein receptor): ISO from ClinVar PMID:20145306
- Lrba (LPS responsive beige-like anchor protein): ISO from ClinVar PMID:16199547
- Masp2 (MBL associated serine protease 2): ISO from ClinVar PMID:25741868
- Mefv (MEFV innate immunity regulator, pyrin): ISO from ClinVar PMID:10090880
- Men1 (menin 1): ISO from ClinVar PMID:25741868
- Msh2 (mutS homolog 2): ISO from ClinVar PMID:25186627
- Mtor (mechanistic target of rapamycin kinase): ISO from ClinVar PMID:23636326
- Pole (DNA polymerase epsilon, catalytic subunit): ISO from ClinVar PMID:26467025
- Rnu6atac (RNA, U6atac small nuclear): ISO from ClinVar PMID:25741868
- Samd9 (sterile alpha motif domain containing 9): ISO from ClinVar PMID:25741868
- Sbds (Sbds, ribosome maturation factor): ISO from ClinVar PMID:12496757
- Slc26a3 (solute carrier family 26 member 3): ISO from ClinVar PMID:25741868
- Slc37a4 (solute carrier family 37 member 4): ISO from ClinVar PMID:25741868
- Slc5a1 (solute carrier family 5 member 1): ISO from ClinVar PMID:25741868
- Slc7a7 (solute carrier family 7 member 7): ISO from ClinVar PMID:12402335
- Srcap (Snf2-related CREBBP activator protein): ISO from ClinVar PMID:25433523
- Tert (telomerase reverse transcriptase): ISO from ClinVar PMID:25346280
- Tmem208 (transmembrane protein 208): ISO from ClinVar PMID:25741868
- Tnfrsf13b (TNF receptor superfamily member 13B): ISO from ClinVar PMID:16007086
- Tpm1 (tropomyosin 1): ISO from ClinVar PMID:24503780
- Ttc7a (tetratricopeptide repeat domain 7A): ISO from ClinVar PMID:25174867
- Wnt2b (Wnt family member 2B): ISO from OMIM; ISO from ClinVar PMID:25741868
- Znfx1 (zinc finger, NFX1-type containing 1): ISO from ClinVar PMID:25741868

Genes annotated directly: ISO from ClinVar (6):
- Ep300 (EP300 lysine acetyltransferase)
- Mboat7 (membrane bound acylglycerophosphatidylinositol O-acyltransferase MBOAT7)
- Myh7 (myosin heavy chain 7)
- Atp7a (ATPase copper transporting alpha)
- Ctcf (CCCTC-binding factor)
- Cog4 (component of oligomeric golgi complex 4)

Identifier: DOID:9000351
Synonyms: DIAR9; WNT2B-RELATED CONDITION
Parent terms: is a Infantile Diarrhea
